GO term: nicotinamide-nucleotide adenylyltransferase activity
Species: Arabidopsis thaliana
Database: Gene Ontology annotations
Description: Catalysis of the reaction: beta-nicotinamide D-ribonucleotide + ATP + H+ = diphosphate + NAD+.
Identifier: GO:0000309
Synonyms: ATP:nicotinamide-nucleotide adenylyltransferase activity
Parent terms: is a adenylyltransferase activity
Aspect: molecular function
Evidence codes: IBA biological aspect of ancestor; IDA direct assay; IEA electronic annotation; ISS sequence or structural similarity

Genes annotated directly (1):
- NMNAT (nicotinate/nicotinamide mononucleotide adenyltransferase): enables, IDA PMID:17270012; IEA; ISS; IBA
